Organism: Homo sapiens
Source: singleCellBase
Tissue: Kidney

Markers, PMID 32946775 (2):
ISL1, PHOX2B

Cell type: Sympathoadrenal cells, Kidney
Papers: Single-Cell Characterization of Malignant Phenotypes and Developmental Trajectories of Adrenal Neuroblastoma
